Gene group: GATOR complex
Species: Homo sapiens
Database: HGNC gene groups
Description: References: PMID:23723238.
Identifier: HGNC group 1396
Child terms with annotated genes: GATOR1 subcomplex (3); GATOR2 subcomplex (5)

GATOR1 subcomplex (3):
NPRL3 DEPDC5 NPRL2

GATOR2 subcomplex (5):
- MIOS (meiosis regulator for oocyte development)
- WDR24 (WD repeat domain 24)
- SEH1L (SEH1 like nucleoporin)
- WDR59 (WD repeat domain 59)
- SEC13 (SEC13 homolog, nuclear pore and COPII component)
